# translation elongation factor activity

Organism: Danio rerio
Source: Gene Ontology annotations
Aspect: molecular function
Evidence codes: IBA biological aspect of ancestor; IEA electronic annotation; ISS sequence or structural similarity

Functions in chain elongation during polypeptide synthesis at the ribosome.

Genes annotated directly (5):
- tsfm (Ts translation elongation factor, mitochondrial): enables, IEA; IBA
- eef1a1l1 (eukaryotic translation elongation factor 1 alpha 1, like 1): enables, IEA; ISS; IBA
- eif5a (eukaryotic translation initiation factor 5A): enables, IEA; IBA
- eef1a1l3 (eukaryotic translation elongation factor 1 alpha 1, like 3): enables, IEA; IBA
- gfm1 (G elongation factor, mitochondrial 1): enables, IEA; ISS; IBA

Genes annotated directly: enables, IEA (4):
eef1da, eef1db, eef1g, eif5a2

Genes annotated directly: enables, IBA (4):
eef2b, eef2a.1, eef2l2, gtpbp1

Identifier: GO:0003746
Parent terms: is a translation factor activity
